# regulation of glomerular mesangial cell proliferation

Organism: Homo sapiens
Source: Harmonizome dataset GO Biological Process Annotations
Set type: biological process
Association: gene-biological process associations from curated gene annotations
Measurement: association by literature curation

Any process that modulates the frequency, rate or extent of glomerular mesangial cell proliferation. (Gene Ontology, GO_0072124)

Genes (7):
- BMP4 (bone morphogenetic protein 4)
- BMP7 (bone morphogenetic protein 7)
- EGR1 (early growth response 1)
- PDGFA (platelet derived growth factor subunit A)
- PDGFB (platelet derived growth factor subunit B)
- SERPINB7 (serpin family B member 7)
- WT1 (WT1 transcription factor)

Link: http://amigo.geneontology.org/amigo/term/GO:0072124
